microRNA set: Dip2b
Species: Mus musculus
Database: miEAA, miRTarBase mature

microRNAs (5):
- mmu-miR-1942
- mmu-miR-324-5p
- mmu-miR-26a-5p
- mmu-let-7b-5p
- mmu-miR-692
